Organism: Drosophila melanogaster
Source: Alliance of Genome Resources curated wild-type expression

Genes expressed here (1):
- nompC (no mechanoreceptor potential C): (adult stage, in situ reporter) PMID:33657409

Structure: labellar taste peg mechanosensory neuron
Mechanosensory neuron that innervates a labial taste peg. There is one of these per taste peg, paired with one chemosensory neuron (Shanbhag et al., 2001).
Identifier: FBbt:00048027
Synonyms: labellar pMSN
Parent terms: is a mechanosensory eo neuron; is a mechanosensory neuron of labellum
